Curated Gene Ontology annotations of one organism
Evidence codes: ISS sequence or structural similarity

kinase activity (molecular function, GO:0016301)
- nme2 (Nucleoside diphosphate kinase B): enables, ISS (has input L-threonine residue; has output O-phosphonato-L-threonine(2-) residue; has input L-serine residue; has output O-phospho-L-serine(2-) residue)

nucleoside diphosphate kinase activity (molecular function, GO:0004550)
- nme2: enables, ISS; enables, ISS (has input dTDP(3-); has output dTTP(4-))

protein histidine kinase activity (molecular function, GO:0004673)
- nme2: enables, ISS

nucleoside triphosphate biosynthetic process (biological process, GO:0009142)
- nme2: involved in, ISS

cytoplasm (cellular component, GO:0005737)
- nme2: located in, ISS

nucleus (cellular component, GO:0005634)
- nme2: located in, ISS

Organism: Macruronus novaezelandiae
